Organism: Homo sapiens
Source: GeneSigDB
Tissue: Head and Neck Cancer
Study organism: Human
Platform: affy_U133A
Source paper: PMID 15381369, Table61

Genes (35):
ADA, ALDH5A1, APOL1, APOL2, C1S, C3, CA2, CEACAM6, CLDN17, DSG1, FYB1, GPX3, HPGD, ID4, IFI44, IFITM1, IGFBP7, IGKC, IGLJ3, KRT4, LGALS1, MAL, MMP1, NPR3, NRG1,
PAPSS2, PPP1R3C, SCEL, SKIL, SPRR3, TGM3, TLR2, TSPAN2, UBD, UCP2

Signature: HeadandNeck_Toruner04_44genes
Table 6 List of genes with expression change  classified according to their function based on GO ontology terms
